hypermethioninemia with deficiency of S-adenosylhomocysteine hydrolase
Danio rerio, Alliance of Genome Resources disease annotations

A hypermethioninemia characterized by autosomal recessive inheritance of psychomotor delay, severe myopathy, hypermethioninaemia and elevated serum creatine kinase levels that has material basis in compound heterozygous mutation in the AHCY gene on chromosome 20q11.

Identifier: DOID:0111039
Synonyms: AHCY-RELATED DISORDER; hypermethioninemia due to S-adenosylhomocysteine hydrolase deficiency; hypermethioninemia with S-adenosylhomocysteine hydrolase deficiency; psychomotor retardation due to S-adenosylhomocysteine hydrolase deficiency
Parent terms: is a hypermethioninemia
Evidence codes: IEA electronic annotation

Associated genes (1):
- ahcy (adenosylhomocysteinase): implicated via orthology, IEA based on AHCY (Hsa)
